Organism: Candida albicans SC5314
Source: Candida Genome Database phenotype annotations

Genes whose perturbation gives this phenotype (4):
- HRD1: null, heterozygous diploid, classical genetics PMID:37645016
- MNN10 (alpha-1,6-mannosyltransferase): null, homozygous diploid, classical genetics PMID:35333306
- MNN11 (alpha-1,6-mannosyltransferase): null, homozygous diploid, classical genetics PMID:35333306
- SKY2: null, homozygous diploid, classical genetics PMID:37082713

Phenotype: resistance to chemicals: normal (hygromycin B)
Parent terms: is a resistance to chemicals: normal
